# IRF3 (interferon regulatory factor 3)

Organism: Homo sapiens
Source: ChEA3 tissue library, retina
Content: genes co-expressed with the factor in samples of this tissue

Co-expressed genes (300):
ZGPAT, APRT, TRADD, BCAT2, GSDMD, SLC8B1, CHMP1A, NMRAL1, IFI35, ADRM1, ZNF512B, HOMER3, DNM2, PES1, GSS, PRKD2, TRIP10, TMCO4, ACSF2, CORO1B, PNPLA6, CIB1, BORCS8-MEF2B, UNC45A, SMOX,
NAA10, POFUT1, EEF1D, OGFR, SYNGR2, PIGT, SLC2A4RG, BCL2L12, RHBDF2, CLCN7, ARFGAP1, EMD, SIX5, SPR, CCDC22, SPATA2L, CSNK1G2, AGPAT2, ERCC1, APEH, COASY, RFXANK, PSMB8, HM13, ERP29,
TMEM161A, MROH6, TSSK6, CNOT12, NADK, CTSA, BCAP31, POLR2E, CCDC102A, EPS8L2, PRKCSH, PRPF31, DEF8, GFER, IQSEC2, RGS19, ELL, NOB1, TMEM102, GCAT, CTU2, CAPN1, POLRMT, ASL, TNIP1,
SYMPK, DRG2, CC2D1B, TRAF7, POMGNT1, PRDX5, SLC50A1, AIFM2, RBCK1, CENPB, S100A13, TMEM187, SDF4, MAPKAPK3, TBL3, RER1, PNKP, PHLDB3, NME4, MAP3K11, TAF6, TYK2, UROD, GPX1, XYLT2,
DNASE1L1, COMT, ABHD17A, DECR2, CRAT, EIF6, EIF3G, CCDC61, AMDHD2, ST6GALNAC4, BCAR1, PARP12, SLC52A2, TFE3, GPX4, AP5Z1, TCF25, SHFL, RAB34, MIF4GD, GRWD1, UNC93B1, ZNF335, AHCY, ARF5,
MAP2K2, DHX34, VAC14, SUMF2, FBF1, SKIC2, PHB1, JOSD2, GALE, SLC39A1, ELK1, BAK1, SLC35A2, HSBP1L1, CPNE8, ARHGEF1, EXOC3, FAM174C, SIRT7, ACSS2, TMED1, SNAPC2, DDOST, RPS6KA4, ALG1,
TSEN34, NFKB2, PLOD3, FBXO17, ACAA1, ICAM3, MVP, PRICKLE3, GPRC5C, GFUS, TWF2, RHOD, TPD52L2, LMF2, ARHGEF35, TBC1D9B, SHKBP1, MPG, APMAP, CLPTM1L, MOV10, NOSIP, HFE, RPS2, FDX2,
RRP1, SREBF1, PSMA7, APEX2, ELOVL1, KIF1C, AXIN1, TRMT2A, ZNF860, CAPNS1, RANGAP1, ERGIC3, KIAA0930, RPLP1, LSM10, PSMB10, RITA1, NUCB1, AGTRAP, RELA, SLC67A1, PGAP6, FPGS, SHROOM1, SND1,
SNX8, ARAP1, MAN1B1, BLVRB, TRIM25, MRPL28, PIGQ, RILP, SBNO2, HSD17B10, ARMC7, TM9SF1, TXNDC12, CPNE1, LTBP4, NOC2L, PPM1M, PIEZO1, TP53I13, MAF1, GRHPR, ABCB8, YIF1B, HSF1, PLP2,
SLC12A4, SLC25A39, TSPAN17, COMMD5, MVB12A, TAP1, KIAA2013, RPS2P5, RBM38, SMAD3, RPS16, TRPC4AP, SQSTM1, MROH1, ATG101, CD63, GRN, PTPA, PTBP1, PLEKHM2, TRABD, MRPL2, DNPEP, SIRT6, FKBP2,
MST1R, NELFB, FECH, ITPA, CH507-9B2.5, RALY, SH3KBP1, HMG20B, LCAT, IKBKG, SLC35H1, AGRN, TLCD1, TMUB1, BCL2L1, GALNS, SPATA20, ARSL, LMAN2, UBXN1, SCRIB, NAPRT, MGAT4B, PPM1F, EHBP1L1,
RAB1B, HGH1, TMEM101, CDK16, POR, MRPL12, AKT1S1, PQBP1, SLC9A8, CEBPB, YIPF2, FADS3, NUDT22, PACSIN3, MRPS12, HDAC10, IL17RC, SSR4, KCTD14, EPHB4, SLC38A10, ISOC2, CCDC86, QPCTL, SSH3
